Organism: Rattus norvegicus
Source: Rat Genome Database disease ontology annotations
Evidence codes: IDA direct assay; ISO sequence orthology

Genes annotated directly (5):
- Cyp2e1 (cytochrome P450, family 2, subfamily e, polypeptide 1): IDA PMID:23619520
- Mir22 (microRNA 22): ISO PMID:21750200
- Hmgcr (3-hydroxy-3-methylglutaryl-CoA reductase): IDA PMID:16140414
- Abcc2 (ATP binding cassette subfamily C member 2): susceptibility, ISO PMID:17502832
- Lpar1 (lysophosphatidic acid receptor 1): ISO PMID:12201952

Shown not to apply (1):
- Abcc2 : no association, ISO PMID:22178260

Disease: drug-induced hepatitis
Liver disease lasting six months or more, caused by an adverse drug effect. The adverse effect may result from a direct toxic effect of a drug or metabolite, or an idiosyncratic response to a drug or metabolite.
Identifier: DOID:2044
Synonyms: chronic hepatitis, drug-induced; chronic hepatitis, drug-related; Drug-Induced Hepatitides; Drug-Induced Liver Injury, Chronic
Parent terms: is a Chemical and Drug Induced Liver Injury; is a Chronic Hepatitis
